Kinase: PRKAA1 (protein kinase AMP-activated catalytic subunit alpha 1)
Species: Homo sapiens
Database: KEA3, HIPPIE library
Content: binding partners from HIPPIE

Interacting proteins (290):
DDX5, ACACA, TLE5, SLC25A5, HMBOX1, KIF16B, HNRNPK, VPS37B, RPL17, RPLP1, PPM1A, AIFM1, MARK3, HACD3, TUBB4A, INSR, SINHCAF, PRSS3, RPS2, ILF2, UBAP2L, USP2, ATP1A1, TUBB2A, MATR3,
RPL23, CDX4, MAP3K7, PLEKHA4, SNRK, RPL29, PRKAB1, SUN2, PPM1E, HNRNPR, PRKAA2, PRDX1, SUMO1, HNRNPU, RPL38, CMC2, RPL31, MCCC2, CUTA, TUFM, PNMA5, EPM2A, RPL12, H1-5, MARK2,
PRKAB2, CCT5, RFX6, CCDC6, RPL21, PCCB, GRIK2, CPE, TSC2, CRTC2, EMD, UBXN11, SND1, RPS20, CROCC, ATP5F1A, PPP2R1B, TIMM50, SSX2IP, RPL37A, RPL13, MCCC1, FKBP5, RPS14, MCL1,
RPL4, MTOR, PRKAA1, RPS5, ACTBL2, CFTR, HRNR, PHKG2, TUBB6, ULK1, RPS10, SERBP1, BRSK2, GLI1, RUVBL2, PPARGC1A, MARK4, NPM1, NEFH, NME1, TSC22D4, MARK1, STK11, DNAJA2, RPS29,
RPS4X, FMR1, SLC1A3, HSPA5, ALB, FANCG, CAB39, SLC25A1, ASPM, NUP50, RPS27L, RAF1, SIK1, EGFR, THAP1, RPL27A, CORO1C, IKZF3, DNAJA1, CDC37, FANCA, CCT7, STIM2, TCP1, HBB,
PHC2, RPLP2, RPS11, BAG2, RPS13, SCO2, ALK, RAD54B, H1-10, HSP90AB1, RPL23A, PSMD11, TRIM28, DBT, CCT8, RPL22, CCKBR, PPARG, MCM2, NPY, RPS3A, BHLHE40, DPM1, NUAK2, TUBB2B,
NTRK1, CAMKK1, FNIP1, RBPMS, PC, RPS3, SIK3, EEF2K, LGALS3BP, GABARAP, TRAK2, CCDC8, ELAVL1, RPL11, HNRNPF, VIM, SSR1, STK4, PRKAG3, CCT6A, MYL9, ATXN2L, RPL5, RPS19, TUBA1C,
ATP5F1C, RPS6, HSPD1, PRKAG2, ANG, SLC25A6, INO80E, SUPT16H, IRS4, CAD, PCK1, ABI1, DCD, PARP1, KRT90P, PFKFB2, S100A9, CRBN, FXR2, GATA1, NOTCH1, HSPA9, FAU, SIK2, RPS27,
RPS7, HSPA8, SCLT1, USP10, ULK2, RPL24, EIF5B, BTAF1, BRSK1, ATP2A2, HSP90AA1, TXNIP, HMGN2, RPL28, ATAD3A, PASK, STAT3, MYH14, DVL2, YWHAZ, RPL32, HNRNPA3, SLC25A11, GFAP, FKBP8,
G3BP1, MDM4, L3MBTL3, WDR6, SYNCRIP, MORC4, ABI2, NTPCR, MAST3, TUBB4B, LSM12, RPS24, MTUS2, PRKAG1, HSPA4, PRKDC, NUFIP2, PA2G4, RPS16, TRIP6, CTBP1, HOMEZ, GOLGA2, ACACB, RPL9,
KSR2, NHERF1, DDX6, NUAK1, RPS26, RCN2, PPP2CA, YAP1, RPS23, SLC25A3, NUCLEOLIN, ROPN1, CCT4, RPS15A, CSK, CCT3, RPS8, CCT2, S100A8, EP300, RPTOR, RPL19, ZBED1, TUBA1A, EFTUD2,
RPL35, PPM1F, PCCA, TOMM34, HDAC5, RIMBP3, DCLRE1C, RPL36A, G6PC1, SRPK2, DDX21, G6PC2, DDA1, PABPC1, VPS52
